# NR2E1 (nuclear receptor subfamily 2 group E member 1)

Organism: Homo sapiens
Source: ChEA3 tissue library, lung
Content: genes co-expressed with the factor in samples of this tissue

Co-expressed genes (300):
RFPL4B, PEX12P1, RP13-278H16.2, RP11-364B14.3, CTD-2127O16.2, CDH10, RP11-116O11.2, SERF1AP1, RARRES2P8, RP11-243J16.8, RP11-291O7.1, PYDC2, TEX11, RPL30P16, SOX3, AP000647.3, CDH6, AIG1P1, HTR1B, LIN28B, MAP2, AC021876.4, SLC7A3, FGFBP3, BTBD3,
AC010975.2, ANKRD33B, RP11-30H9.1, PCLO, TOMM22P6, COL11A1, RP11-811I15.1, RPS17P17, C2orf69P1, SFRP4, ST13P20, RP11-12P19.2, LL22NC03-30E12.10, SEMA3E, COLGALT2, RP11-688H10.1, DPPA2, ABCB10P4, AP000705.6, RP11-274E6.1, AC139712.2, QRSL1P3, USP26, MRPL57P8, L1TD1,
COX6CP3, RPL35AP23, RNASEH1P1, SNRPGP20, FIGN, ATXN3L, SPATA22, RP4-668E10.2, GS1-600G8.4, NUDT19P5, RP11-829H16.5, SLC30A8, POU3F2, EIF4E3, CRB3P1, VN1R81P, HCN1, RP11-191H23.1, RP11-342L8.2, GBA3, RPL23AP70, CCNYL1, ADGRL2, HS3ST5, AC018865.11,
BNIP3P42, CFL2, GCNT2P1, GNAQP1, YES1, MAGEA9, ATP5F1B, RP11-651K21.1, RP4-713B5.2, SUSD5, PLAC8L1, USH2A, GJA3, NRAS, FAR1P1, JTBP1, RP11-551G24.2, RPS11P1, RP11-62J1.3, PRTG, SOHLH2, RP11-177C12.4, ANKRD30A, RP11-58A17.2, BNIP3P39,
AC079305.5, GSTP1P1, CTNNA3, GAPDHP54, HSPE1P9, AC079987.2, RP11-427P5.3, RP11-173M1.5, TYRP1, POTEB, CSE1L, RP5-874C20.7, AP000619.6, SPRY3, SLC38A4, RP5-1053E7.2, FAM171B, FAM9C, MC5R, RP11-330C7.4, KATNBL1P3, RP11-571F15.2, SMS, OR1J1, PGPEP1L,
OR8X1P, ZNF849P, RP11-328P23.3, KRTAP10-5, NFU1P2, RP11-235E17.5, RP11-479I16.2, SALL4, RPS26P30, ST13P12, RP11-193I22.2, SNX6, CS, RP11-1029F8.1, RP11-218C23.1, RP11-809N8.6, RP11-183C12.1, WWP1P1, RP11-561C5.7, RPS3AP25, ADGRL3, GGNBP1, HMGN2P7, NBPF4, RPL7AP12,
TVP23BP2, KB-1907C4.2, AC103563.3, PDLIM1P2, CKAP2, GTF3AP6, RP11-212J19.1, KARS1P1, RP11-801G16.2, RPL6P29, TPTE, TENM3, CADM2, BTF3P11, SEMA3D, CCNB3, RP11-126O22.3, KRT18P47, RP11-256K9.1, ZNF730, RP11-288C17.3, BACH2, SOD2P1, KB-1125A3.13, AP000351.13,
RP11-467M13.3, ECH1, B4GALT6, UBE2V1P9, BLACE, ETV2, NCOR1P3, RP11-490D19.8, MTCYBP14, RP11-471B18.1, RP11-296A16.1, GCNT7, RP11-129O7.2, RP1-288M22.1, RPL7L1P12, AC003989.4, RP11-255B23.1, PEG10, DDX18, MRPS30, RP11-574M7.2, RPL13P2, CYCSP42, RP1-154J13.3, RPS26P54,
MIOX, GCG, RALGAPA1, SAA3P, OLA1, RP11-322E11.1, MTND1P32, NDUFB10P1, BNIP3P7, ELFN1, CYCSP27, DLX1, CYCSP25, OSR2, KIF4A, CYCSP1, DUX4L51, HSFY4P, PDCL3P7, HMGN2P47, RP11-272G22.2, HSPA8P20, RP11-380G5.3, MTND4P32, SLC25A38P1,
WNK3, RBMXP1, RBP7, PGAP1, ZNF738, RP3-375P9.2, CAB39P1, RP4-570O12.2, RP11-526K21.2, GTF3AP2, BNIP3P3, FOXG1, AGGF1P6, RP11-927P21.12, AC098828.3, AC008694.2, SUN3, TYMS, AC103563.2, TMEFF2, CHCHD4P4, POMK, LUZP2, GRM1, SDCBPP1,
RP3-507I15.1, HYAL4, UBE2NL, RP11-46D6.5, RPL29P3, ADAM18, AC108868.3, FBXO27, EIF3KP2, RPS23P2, RP1-206D15.5, RPL7AP66, TP53TG3HP, SLC25A24P1, POPDC1, DPY19L2P3, RP11-12D5.5, RP3-486D24.1, WDR75, TCFL5, MTFR2, RP11-96F8.1, SEBOX, RPL29P19, ZNF695,
PHB1P2, OR8C1P, RP11-404K5.2, CABLES1, THAP5P1, GASK1B, GTF2IP2, GPR19, ZDBF2, RP11-460N20.3, DICER1, RP11-678D18.1, POGLUT3, FRG2JP, CDH7, AJ239321.3, BTF3L4, MRPS18CP4, CYP51A1P3, DPRXP1, RP4-714D9.4, SLC6A17, HSPE1P25, CALCR, ZC3HAV1L
